# hsa-miR-323a-3p

Organism: Homo sapiens
Source: ENCORI (starBase), predicted sites supported by Argonaute CLIP-seq

Targets (1888):
AAK1, AASDHPPT, ABAT, ABCA5, ABCE1, ABHD17C, ABHD18, ABI2, ABL2, ABTB2, AC005192.1, AC015813.2, AC068547.1, AC093884.1, AC098850.3, AC104472.3, AC118553.2, AC120057.2, AC126283.1, AC244197.3, ACAP2, ACAT2, ACBD3, ACER3, ACSL3,
ACSL4, ACTR1A, ACTR2, ACTR3, ACTR6, ACVR1, ACVR1C, ACVR2B, ACYP1, ADAM10, ADAM19, ADAM23, ADAM9, ADAMTS2, ADAMTS4, ADAMTS6, ADAMTS9, ADAMTSL1, ADCY6, ADD3, ADIPOR1, ADIPOR2, ADK, ADNP, ADO,
ADSS2, AFDN, AFF4, AFTPH, AGAP1, AGGF1, AGO2, AGPAT3, AGPS, AHCTF1, AIFM2, AK9, AKAP11, AKAP12, AKIRIN1, AKIRIN2, AL135905.2, AL138752.2, AL358472.7, ALCAM, ALDH3A2, ALDH5A1, ALG10, ALG10B, AMD1,
ANK2, ANK3, ANKHD1, ANKIB1, ANKRD12, ANKRD17, ANKRD27, ANKRD50, ANKS1B, ANO6, ANOS1, ANP32E, ANXA4, ANXA5, ANXA7, AP1AR, AP1G1, AP1S2, AP1S3, AP5M1, APAF1, APBB2, API5, APMAP, APOL6,
APOLD1, APP, APPBP2, APPL1, AQR, ARF1, ARF5, ARF6, ARFIP1, ARHGAP11A, ARHGAP12, ARHGAP18, ARHGAP20, ARHGAP21, ARHGAP28, ARHGAP31, ARHGAP5, ARHGEF10, ARHGEF11, ARHGEF12, ARHGEF37, ARID1A, ARID2, ARK2N, ARL1,
ARL14EP, ARL5A, ARL5B, ARL6IP5, ARL8B, ARLN, ARMC8, ARMCX2, ARPC2, ARPP19, ARPP21, ARRDC3, ASCC3, ASF1A, ASNS, ASPH, ASXL1, ATAD1, ATAD2, ATF1, ATF2, ATG12, ATG2B, ATOSA, ATP11A,
ATP11B, ATP11C, ATP13A3, ATP1B1, ATP2A2, ATP2B2, ATP2C1, ATP6V1B2, ATP6V1C1, ATP8B1, ATP9A, ATRNL1, ATRX, ATXN1, ATXN10, ATXN3, AUTS2, AZIN1, B2M, B3GALNT1, B3GALNT2, B3GLCT, B4GALT1, B4GALT6, BAALC,
BACH1, BAG4, BAIAP2L1, BARD1, BASP1, BAZ1A, BAZ1B, BAZ2A, BAZ2B, BCAP29, BCAT1, BCL2L11, BCLAF1, BDNF, BEND4, BET1, BEX4, BICD1, BICD2, BICRAL, BLOC1S2, BLTP1, BLTP3A, BMP2K, BNC1,
BNIP2, BNIP3, BNIP3L, BPNT2, BPTF, BRD10, BRI3, BRINP1, BRPF3, BRWD1, BRWD3, BTBD1, BTBD3, BTLA, BZW1, C12orf76, C18orf32, C1orf198, C1orf52, C21orf91, C22orf39, C2orf69, C3orf38, C3orf52, C5orf15,
C5orf24, C6orf120, C9orf78, CA2, CAB39, CACNA2D1, CACNB4, CACUL1, CADM2, CADM3, CALCOCO1, CALM1, CALR, CAMSAP2, CAND1, CANX, CAP2, CAPRIN1, CAPZA1, CARD8, CARNMT1, CASP3, CASP7, CAST, CAV2,
CAVIN2, CBFA2T2, CBFB, CBL, CBR1, CBX2, CBX5, CCAR1, CCDC117, CCDC126, CCDC14, CCDC144A, CCDC47, CCDC50, CCDC6, CCDC68, CCL2, CCNA1, CCND1, CCND2, CCNG1, CCNG2, CCNJ, CCNL1, CCPG1,
CCSAP, CD109, CD164, CD2AP, CD46, CD55, CD59, CD93, CDC27, CDC37L1, CDC42BPA, CDC42SE2, CDC50A, CDCP1, CDH11, CDH2, CDH5, CDK2AP1, CDK5R1, CDK6, CDKN1B, CDV3, CELF2, CELSR1, CENPK,
CENPQ, CEP135, CEP170, CEP350, CEP97, CEPT1, CERK, CERS5, CERS6, CFAP97, CGGBP1, CHAC2, CHD1, CHD2, CHD7, CHEK1, CHIC1, CHKA, CHL1, CHMP4B, CHUK, CIAO1, CIITA, CILK1, CIPC,
CIRBP, CKS2, CLASP1, CLCC1, CLCN3, CLDN12, CLDND1, CLIC4, CLINT1, CLOCK, CLPTM1L, CLVS2, CMAS, CMTM4, CMTM8, CNEP1R1, CNN2, CNNM3, CNOT4, CNOT6, CNOT6L, CNOT7, CNOT8, CNR1, CNST,
CNTNAP4, COL12A1, COL3A1, COL4A1, COL4A5, COL5A1, COL6A3, COPB1, COQ10B, CORO1C, COX20, COX7A2L, CPD, CPE, CPEB2, CPEB4, CPNE3, CPOX, CPSF6, CREB1, CREB3L2, CREB5, CREBBP, CREBRF, CREBZF,
CRK, CRLF3, CRY1, CRYZ, CSMD1, CSNK1A1, CSNK1G1, CSNK1G3, CSRNP3, CSTF2T, CTNNA1, CTPS1, CTR9, CTSS, CTTNBP2NL, CUL2, CWC25, CXCL10, CXCL12, CXCL2, CYB5B, CYP2U1, CYTH3, DAAM1, DAB2IP,
DAG1, DAGLA, DAPK1, DARS2, DBT, DCBLD2, DCP2, DCTN4, DCUN1D1, DCUN1D3, DCUN1D4, DDAH1, DDHD1, DDN, DDX18, DDX21, DDX3X, DDX47, DDX6, DEDD, DEK, DENND11, DENND3, DENND4C, DENND5A,
DENND5B, DEPDC1B, DEPP1, DHX36, DICER1, DIDO1, DIP2C, DIRAS2, DLC1, DLD, DLGAP1, DMD, DNAJA1, DNAJB1, DNAJB11, DNAJB4, DNAJB6, DNAJC10, DNAJC24, DNAJC25-GNG10, DNAJC6, DNER, DOCK4, DOCK9, DPY19L1,
DPY19L3, DPY19L4, DPYSL3, DR1, DSC2, DSTN, DSTYK, DTL, DTNA, DUS1L, DUS4L-BCAP29, DUSP3, DYNC1I2, DYNC1LI2, DYNLRB1, DYRK1A, DYRK2, E2F3, E2F6, E2F7, EAF1, EBF3, EDEM1, EDEM3, EDN1,
EDNRA, EEA1, EED, EEF1A1, EEF1E1, EEF2K, EEIG1, EEIG2, EFCAB14, EFNA3, EFNB1, EFNB2, EFR3A, EGFR, EIF1, EIF1AD, EIF1AX, EIF2A, EIF3J, EIF4B, EIF4EBP2, EIF4G2, EIF5, ELAVL4, ELF1,
ELF4, ELK3, ELL, ELL2, ELOVL5, ELOVL7, EMC2, EMC4, EML4, EMSY, ENAH, ENOPH1, ENPP5, EPB41L4B, EPG5, EPHA3, EPHA5, EPN2, ERAP1, ERBB4, ERBIN, ERCC4, EREG, ERH, ERLIN1,
ERO1A, ETAA1, ETNK1, ETV1, ETV3, EVI5, EWSR1, EXOC2, EYA1, F2RL1, FAIM, FAM107A, FAM107B, FAM111A, FAM117A, FAM117B, FAM120A, FAM135A, FAM13C, FAM168B, FAM177A1, FAM199X, FAM20B, FAM3C, FAM76A,
FAM76B, FAP, FAR1, FAS, FASTKD3, FASTKD5, FAT3, FBLN1, FBN1, FBN2, FBXL5, FBXL7, FBXO28, FBXO3, FBXO30, FBXO33, FBXO8, FBXW11, FCHO2, FEM1B, FEM1C, FERMT2, FGD4, FGD6, FHIP1A,
FHIP2A, FIGNL1, FKBP5, FLI1, FLRT3, FLT1, FMR1, FNBP1L, FNDC3A, FNDC3B, FNIP1, FNTA, FOS, FOXB1, FOXG1, FOXJ3, FOXM1, FOXN2, FOXN3, FOXO1, FOXO3, FOXP2, FRS2, FRY, FST,
FTO, FUBP1, FUBP3, FURIN, FUT8, FUT9, FXR1, FZD3, FZD6, G3BP2, GAB1, GABARAP, GABPB1, GABRB2, GAD1, GALNT1, GALNT4, GAN, GAR1, GAS7, GATAD2B, GATD1, GBP3, GCA, GCLM,
GCNT2, GDA, GDAP2, GDPD1, GFM1, GFOD1, GHITM, GIMAP7, GINS1, GJA1, GK5, GLCE, GLI3, GLIPR1, GLS, GLYR1, GMCL1, GMFB, GNA13, GNAQ, GNE, GNG10, GNG12, GNL3L, GNS,
GOLGA7, GOLGA8A, GOLGA8B, GOLIM4, GOLM2, GOLPH3, GOLPH3L, GOLT1B, GOPC, GPAM, GPATCH2L, GPATCH8, GPBP1, GPCPD1, GPM6B, GPR180, GRIA2, GRIA3, GRIN2A, GRIN3A, GRPEL1, GRSF1, GSR, GTF3C4, GUCY1B1,
H2AZ2, HABP4, HACD2, HACD3, HACE1, HAPSTR1, HAT1, HCN1, HDGFL3, HEBP1, HEG1, HELLS, HELZ, HERC2, HERC4, HERPUD2, HEXA, HEXIM1, HGSNAT, HHEX, HIC1, HIPK1, HIPK3, HIVEP2, HLA-B,
HLF, HMGCR, HMGCS1, HMGXB4, HMMR, HMOX1, HNRNPA1, HNRNPA2B1, HNRNPA3, HNRNPAB, HNRNPK, HNRNPLL, HOOK1, HOOK3, HOXA10, HOXD8, HP1BP3, HPS5, HS2ST1, HS6ST2, HS6ST3, HSDL1, HSPA12A, HSPA13, HSPA2,
HSPA4, HSPA4L, IBTK, ID4, IDH1, IDI1, IDS, IER2, IER3IP1, IFI16, IFI44, IFIT2, IFRD1, IGF1R, IGF2BP3, IGFBP3, IGSF3, IKBIP, IKZF2, IL13RA1, IL1RAP, IL6ST, IMP3, INAVA, ING1,
INHBB, INO80D, INPP1, INSIG1, INSIG2, INSR, INTS6, IPMK, IPPK, IQGAP1, IREB2, IRF2, IRF2BPL, IRF4, IRS2, ISCU, ISOC1, IST1, ITCH, ITGAV, ITGB1, ITGB8, ITPRID2, ITPRIPL2, ITSN1,
ITSN2, JAZF1, JPH1, JPH3, KBTBD11-OT1, KBTBD2, KBTBD8, KCNB1, KCNJ6, KCNJ8, KCNK5, KCTD10, KCTD12, KCTD21, KCTD3, KDM3A, KDM3B, KDM5A, KDM5B, KDM6A, KHDRBS3, KHNYN, KIF16B, KIF23, KIF3B,
KIF5C, KIFBP, KITLG, KLF11, KLF3, KLF5, KLF7, KLF9, KLHDC10, KLHDC2, KLHL24, KLHL28, KMT2C, KMT2E, KPNA1, KPNA4, KRAS, KTN1, LAMB1, LAMP2, LAMTOR3, LAMTOR5, LARP1, LARP4, LATS1,
LATS2, LBR, LCA5, LCLAT1, LCOR, LDHA, LEMD3, LEPROTL1, LGR4, LIFR, LIN54, LIN7C, LIPG, LMAN1, LMBR1, LMO3, LMO4, LMO7, LNPEP, LNPK, LNX2, LONRF2, LPCAT2, LPGAT1, LPIN2,
LPL, LPP, LRIF1, LRP12, LRP6, LRRC58, LRRC8C, LRRK2, LRRTM4, LSM14B, LSM8, LTBP1, LTN1, LUM, LUZP1, LYPLA1, LYPLAL1, LYRM2, LYSMD3, MACC1, MACROH2A1, MAD2L1, MAK16, MAN1A1, MAP1B,
MAP1LC3B, MAP2K4, MAP3K1, MAP3K2, MAP3K20, MAP3K21, MAP3K3, MAP3K5, MAP4, MAP4K3, MAP4K4, MAP4K5, MAP9, MAPK1, MAPK1IP1L, MAPK6, MAPKAP1, MAPKAPK5, MAPRE1, MARCKS, MARCKSL1, MAT2A, MATR3, MBNL1, MBNL2,
MCFD2, MCL1, MDFIC, MEA1, MECOM, MED13, MED13L, MED29, MED4, MEF2C, MEGF9, MESD, MET, METAP1, METAP2, MEX3B, MGAT4A, MIA3, MICU3, MID1, MIDEAS, MIER1, MIER3, MINDY2, MIS18A,
MISO1, MITF, MKLN1, MKNK2, MMP14, MMP16, MMRN1, MOB1B, MORF4L2, MPDZ, MPHOSPH10, MPHOSPH9, MPV17L2, MPZL2, MRPL19, MRPL35, MRPL44, MRPL49, MRPS16, MRTFB, MS4A1, MSANTD3, MSANTD4, MSI2, MT2A,
MTCH2, MTERF1, MTMR2, MTMR4, MTMR7, MTMR9, MTPAP, MTPN, MTSS1, MTURN, MTUS1, MTX2, MYC, MYCT1, MYEF2, MYLIP, MYO6, MYT1L, MZT1, N4BP1, N4BP2, N4BP2L1, N4BP2L2, NAB1, NABP1,
NACC2, NAMPT, NAP1L1, NAP1L5, NAV1, NBR1, NCALD, NCAM2, NCAPG, NCBP1, NCEH1, NCOA3, NCOA6, NCOA7, NCR3LG1, NDFIP1, NDRG1, NDST1, NDUFA2, NDUFB5, NEBL, NECAB1, NEDD8, NEFL, NEGR1,
NEK4, NEK6, NEK7, NEMP1, NEXMIF, NF1, NF2, NFAT5, NFIA, NFIB, NFIX, NFKB1, NFKBIA, NFYB, NID1, NIN, NIPA1, NLK, NNT, NOL4, NOM1, NONO, NOTCH2, NOVA1, NPPB,
NPR3, NPTX1, NR1D2, NR3C1, NR4A2, NR6A1, NRAS, NRF1, NRXN1, NRXN3, NSD2, NSMCE3, NT5C2, NT5E, NUAK2, NUDT21, NUDT3, NUFIP2, NUP155, NUP43, NUP50, NUP58, NUP98, NUS1, OAT,
OCIAD1, OGA, OGT, ONECUT2, OPA1, OPN3, ORMDL1, OSBP, OSBPL11, OSBPL8, OSTM1, OTUD3, OTUD4, OTUD5, OTUD6B, OXCT1, OXR1, PAAF1, PABIR2, PABPC1, PADI2, PALLD, PALS1, PAPOLA, PAPPA,
PARD6B, PARK7, PAX9, PAXBP1, PBRM1, PBX3, PCBP1, PCBP2, PCDH8, PCDH9, PCDHB14, PCGF3, PCGF5, PCMT1, PCMTD2, PCNP, PCNX1, PCNX4, PCTP, PCYOX1, PDCD10, PDCD4, PDCD6IP, PDE4B, PDE4D,
PDGFA, PDGFD, PDIA6, PDK1, PDK4, PDLIM5, PDS5A, PDS5B, PDZD2, PEDS1, PEG3, PELI2, PER3, PEX5, PFN2, PGM2L1, PGM3, PGRMC2, PGS1, PHACTR2, PHACTR4, PHC3, PHF2, PHF20, PHF20L1,
PHF3, PHF6, PHF8, PHLDA1, PHLDB2, PHLPP2, PI4K2A, PIGA, PIGK, PIGM, PIK3C2A, PIK3CA, PIK3CB, PIKFYVE, PIP4K2B, PIP4P1, PJA1, PJA2, PKD2, PKIA, PKN2, PKP4, PLA2G12A, PLAG1, PLEKHA1,
PLEKHA5, PLOD2, PLPP2, PLPP3, PLS3, PLSCR4, PMAIP1, PMP2, PNISR, PNMA2, PNP, PNRC2, POC1B-GALNT4, PODXL, POFUT1, POGZ, POLR1B, POLR2K, POLR2M, POM121, POM121C, POU2F1, PPARGC1B, PPFIBP1, PPIA,
PPM1A, PPM1B, PPM1L, PPP1CB, PPP1CC, PPP1R12A, PPP1R2, PPP1R3C, PPP2R1B, PPP2R5A, PPP3CA, PPP3R1, PPP4R2, PPP4R3B, PPP6C, PPTC7, PRDM1, PRDM4, PREPL, PRICKLE1, PRKAA1, PRKAA2, PRKACB, PRKAR1A, PRKAR2B,
PRKCE, PRLR, PRMT6, PRNP, PROSER1, PRP4K, PRR15, PRRX1, PRTG, PRXL2A, PSAT1, PSIP1, PSMC6, PSMD10, PSME3, PTAR1, PTBP2, PTBP3, PTCH1, PTEN, PTGFRN, PTGR3, PTK2, PTK2B, PTP4A1,
PTPN1, PTPN11, PTPN12, PTPN13, PTPN2, PTPN4, PTPN9, PTPRB, PTPRE, PTPRJ, PTPRK, PTX3, PUM1, PUM2, PURB, PURG, PXDN, PXN, QKI, QSER1, RAB10, RAB11FIP2, RAB18, RAB1A, RAB23,
RAB2A, RAB3GAP2, RAB8B, RAB9A, RABGAP1, RAD21, RAD54B, RAN, RANBP2, RANBP6, RANBP9, RAP1B, RAP1GAP2, RAP1GDS1, RAP2A, RAP2C, RAPGEF4, RAPH1, RASA2, RASAL2, RASSF3, RB1, RBBP6, RBM12, RBM12B,
RBM14, RBM24, RBM27, RBM3, RBM33, RBM39, RBM41, RBM5, RBPJ, RC3H1, RC3H2, RCAN1, RCN1, RCN2, RCOR1, RDX, RECK, REEP5, RELCH, REPS2, REV3L, RFC3, RFLNB, RFX3, RFX7,
RFXAP, RHEB, RHOBTB1, RHOD, RHOQ, RIC1, RICTOR, RIMOC1, RIT1, RLIM, RMND5A, RNF103, RNF11, RNF111, RNF13, RNF138, RNF14, RNF145, RNF146, RNF149, RNF152, RNF169, RNF2, RNF214, RNF38,
RNF4, RNMT, RO60, ROBO1, ROCK1, ROCK2, RORB, RPGR, RPIA, RPL15, RPL17-C18orf32, RPL22, RPRD1A, RPRD2, RPS10-NUDT3, RPS23, RPS27L, RPS6KA3, RPS6KC1, RRAGA, RRM2, RSL24D1, RTKN2, RUBCN, RUNDC3B,
RUNX1, RUSC1, RWDD3, RYBP, S1PR1, SACM1L, SAMD12, SAMD4A, SAMD9L, SAMSN1, SAR1A, SAR1B, SATB1, SAXO6, SBDS, SBNO1, SCAMP1, SCARB2, SCD5, SCML1, SCML2, SCOC, SCP2, SCYL2, SDAD1,
SDE2, SDF2, SDHAF4, SEC23A, SEC23B, SEC24A, SEC61A1, SEC63, SECISBP2L, SEH1L, SEL1L, SELENOP, SELENOT, SEMA3C, SEMA6D, SEMA7A, SEPTIN11, SEPTIN2, SEPTIN3, SEPTIN7, SEPTIN8, SERBP1, SERINC1, SERP1, SERPINB2,
SERPINB5, SESN2, SESN3, SESTD1, SETD2, SETD7, SF1, SF3B1, SF3B4, SFPQ, SFXN1, SFXN5, SGCE, SGK1, SGMS2, SGPP1, SGTB, SH2B3, SH3GL1, SH3GL3, SH3GLB1, SH3YL1, SHB, SHC1, SHOC2,
SHTN1, SIK2, SIKE1, SIN3A, SIPA1L2, SIRPA, SKAP2, SKI, SKIDA1, SKP1, SLBP, SLC12A2, SLC17A5, SLC1A2, SLC1A3, SLC1A4, SLC1A5, SLC20A2, SLC23A2, SLC25A36, SLC30A4, SLC30A7, SLC30A9, SLC31A2, SLC35A1,
SLC35B4, SLC35F5, SLC35G2, SLC37A3, SLC38A1, SLC38A2, SLC38A7, SLC39A1, SLC39A10, SLC39A14, SLC44A1, SLC44A5, SLC45A3, SLC4A10, SLC4A7, SLC5A3, SLC6A1, SLC6A15, SLC71A1, SLC71A2, SLC7A1, SLC7A2, SLC8A1, SLC9A6, SLF2,
SLITRK3, SLK, SMAD2, SMAD4, SMAD5, SMAP1, SMARCAD1, SMC1A, SMC4, SMCHD1, SMCO4, SMG1, SMIM8, SMU1, SMURF1, SNAPC3, SNCA, SNIP1, SNRK, SNRNP27, SNRPD1, SNX10, SNX13, SNX2, SNX27,
SNX3, SNX4, SOCS3, SOCS5, SOCS6, SOD2, SON, SORBS1, SORT1, SOWAHC, SP1, SP3, SPAG9, SPAST, SPDL1, SPIN1, SPIN4, SPOPL, SPPL2A, SPRED1, SPRED2, SPRTN, SPRYD7, SPSB4, SPTBN1,
SPTLC2, SPTSSA, SPTY2D1, SREBF2, SREK1, SREK1IP1, SRF, SRP54, SRP9, SRPK1, SRSF1, SRSF11, SRSF2, SS18, SSR1, SSR3, ST13, ST3GAL5, ST6GALNAC3, STAG2, STAM2, STARD4, STAT2, STAT5B, STC1,
STEAP2, STK26, STK35, STK36, STK39, STMN1, STRN, STRN3, STT3B, STX12, STX2, STX6, STXBP6, STYX, SUB1, SUCO, SULF1, SUMO1, SUPT20H, SYNE2, SYNJ2, SYNRG, SYT11, TACC1, TADA2B,
TAF3, TAFA2, TAOK1, TARDBP, TAX1BP1, TBC1D15, TBC1D23, TBC1D2B, TBC1D4, TBC1D9, TBL1XR1, TBX3, TCF12, TCF4, TCF7L2, TDG, TEAD1, TENT5A, TERF2IP, TES, TET1, TET3, TFDP1, TFG, TFRC,
TGDS, TGFA, TGFBI, TGFBR1, TGIF1, TGOLN2, THBS1, THBS2, THOC7, TIMM10B, TIMP2, TIMP3, TJP1, TLCD4, TLCD4-RWDD3, TLE1, TLE3, TM2D3, TM4SF1, TM9SF3, TMBIM6, TMCC1, TMED10, TMED2, TMED5,
TMED7, TMEM106B, TMEM123, TMEM127, TMEM164, TMEM167A, TMEM170B, TMEM181, TMEM245, TMEM263, TMEM33, TMEM43, TMEM50A, TMEM65, TMEM68, TMEM70, TMEM87B, TMF1, TMOD2, TMOD3, TMPO, TMX1, TMX3, TNFAIP3, TNFRSF10B,
TNFRSF11B, TNFSF11, TNKS, TNKS2, TNPO3, TNRC6A, TNRC6B, TOMM20, TOMM5, TOMM70, TOP1, TOP2A, TOP2B, TOR1AIP2, TOR1B, TP53, TP53INP1, TP53INP2, TPBG, TPM1, TPP2, TRABD, TRAF3IP2, TRAK2, TRAM1,
TRAPPC10, TRAPPC2, TRAPPC6B, TRIAP1, TRIM23, TRIM25, TRIM32, TRIM33, TRIM37, TRIM59, TRIP12, TRMT11, TRMT1L, TRPS1, TRUB1, TSC22D2, TSC22D4, TSEN15, TSHZ1, TSN, TSNAX, TSPAN13, TSPAN3, TSPYL4, TTC17,
TTC3, TULP4, TUSC2, TWF1, TWSG1, TXNDC9, TXNIP, TYW3, U2SURP, UBA2, UBAC2, UBAP2, UBE2A, UBE2B, UBE2D3, UBE2G1, UBE2G2, UBE2K, UBE2O, UBE2Q1, UBE2R2, UBE2T, UBE2V2, UBFD1, UBL3,
UBQLN1, UBQLN2, UBR1, UBR3, UGT8, UHMK1, ULK2, UNC5C, UNC80, UQCRFS1, USO1, USP13, USP25, USP3, USP31, USP32, USP33, USP42, USP45, USP46, USP53, USP6, USP6NL, USP9X, VAMP3,
VAPA, VCAN, VCP, VCPIP1, VDAC1, VEGFA, VEZF1, VGLL3, VGLL4, VKORC1L1, VMP1, VOPP1, VPS13A, VPS13C, VPS26A, VPS26B, VPS36, VPS37A, VSNL1, VTI1A, WARS1, WASHC4, WASL, WBP2, WDFY3,
WDR1, WDR26, WDR37, WDR43, WDR44, WDR45B, WDR48, WDR7, WDR76, WEE1, WNT5A, WRNIP1, WSB1, WTAP, WWC3, XBP1, XIAP, XPO1, XPO4, XRN1, YAP1, YEATS2, YES1, YME1L1, YOD1,
YTHDF1, YWHAB, YWHAG, YWHAQ, YWHAZ, ZBED6, ZBTB10, ZBTB2, ZBTB21, ZBTB33, ZBTB34, ZBTB41, ZBTB43, ZBTB47, ZC2HC1A, ZC3H11A, ZC3H12C, ZC3H7A, ZCCHC14, ZCCHC2, ZDBF2, ZDHHC21, ZEB2, ZER1, ZFAND3,
ZFHX3, ZFHX4, ZFP36L1, ZFP69B, ZFP91, ZFPM2, ZFR, ZHX1, ZIC1, ZIC2, ZIC5, ZMYM2, ZMYND11, ZMYND8, ZNF107, ZNF140, ZNF148, ZNF155, ZNF207, ZNF217, ZNF22, ZNF260, ZNF264, ZNF275, ZNF28,
ZNF280B, ZNF280D, ZNF281, ZNF292, ZNF326, ZNF365, ZNF367, ZNF432, ZNF444, ZNF451, ZNF460, ZNF468, ZNF469, ZNF501, ZNF503, ZNF506, ZNF516, ZNF521, ZNF566, ZNF587, ZNF608, ZNF626, ZNF664, ZNF703, ZNF706,
ZNF711, ZNF721, ZNF770, ZNF772, ZNF805, ZNF91, ZNHIT6, ZNRF2, ZRANB2, ZSCAN29, ZXDC, ZYG11B, ZZZ3
